# labial swelling

Organism: Mus musculus
Source: Alliance of Genome Resources curated wild-type expression
Aspect: anatomical structure

The labial swelling (LSW) (TS:22-TS:23). Two lateral swellings develop ventrally, at the base of the genital tubercle of female. Comprised of skin, mesenchyme and developing vasculature of labial swelling. At TS:24, becomes the labial fold. Part of the female external genitalia and female reproductive system. Scrotal swellings are larger than labial swellings.

Genes expressed here (20):
- Anxa8 (annexin A8): (TS23, RNA in situ)
- Atp1b1 (ATPase, Na+/K+ transporting, beta 1 polypeptide): (TS23, RNA in situ)
- Btc (betacellulin, epidermal growth factor family member): (TS23, RNA in situ)
- Cebpa (CCAAT/enhancer binding protein alpha): (TS23, RNA in situ)
- Gata3 (GATA binding protein 3): (TS23, RNA in situ)
- Isl1 (ISL1 transcription factor, LIM/homeodomain): (TS23, RNA in situ)
- Kcnk1 (potassium channel, subfamily K, member 1): (TS23, RNA in situ)
- Meis1 (Meis homeobox 1): (TS23, RNA in situ)
- Mpzl2 (myelin protein zero-like 2): (TS23, RNA in situ)
- Myl9 (myosin, light polypeptide 9, regulatory): (TS23, RNA in situ)
- Nfib (nuclear factor I/B): (TS23, RNA in situ)
- Nr3c1 (nuclear receptor subfamily 3, group C, member 1): (TS23, RNA in situ)
- Pitx2 (paired-like homeodomain transcription factor 2): (TS23, RNA in situ)
- Prr36 (proline rich 36): (TS23, RNA in situ)
- Prr5l (proline rich 5 like): (TS23, RNA in situ)
- Rhbg (Rh family B glycoprotein): (TS23, RNA in situ)
- Scel (sciellin): (TS23, RNA in situ)
- Tcf7 (transcription factor 7, T cell specific): (TS23, RNA in situ)
- Tjp2 (tight junction protein 2): (TS23, RNA in situ)
- Usf1 (upstream transcription factor 1): (TS23, RNA in situ)

Identifier: EMAPA:30423
Parent terms: part of female reproductive system; part of female external genitalia
Child terms with annotated genes: mesenchyme of labial swelling (7); labial swelling skin (16)
